Transcription factor: SOX18 (SRY-box transcription factor 18)
Species: Homo sapiens
Database: ChEA3 tissue library, liver
Content: genes co-expressed with the factor in samples of this tissue

Co-expressed genes (300):
NOTCH4, DLL4, PLVAP, AC255361.1, MTMR9LP, PLXND1, NOTCH1, EXOC3L1, RASIP1, DIPK2B, ARAP3, FBRSL1, CASKIN2, ZNF787, SBNO2, TYMP, KANK3, FLT4, CEBPB, MAP3K10, FBXW5, PCDH12, PAEP, ADCY4, TELO2,
SEMA6B, SAMD1, IRX3, TRABD, KLF16, OLFML2B, TAMALIN, STX10, C1QTNF5, IER5L, MAP1S, EGFL7, RARA, ARHGEF15, CENPB, CAPN15, TPGS1, TRAF2, C9orf57, OGFR, IL34, SSBP4, UBALD1, RP11-958N24.1, ENG,
DNLZ, CTD-2135J3.4, GJA4, SH2D3C, VARS1, DOHH, PDZD4, DUS3L, CLCN7, ENTR1, SETD1A, RFX1, CSNK1G2, GPR4, ZNF628, TNK2, AGAP2, SNAPC4, ALDH16A1, DUS1L, NCKAP5L, CPNE2, ADRM1, ZNF598, ANAPC2,
UBALD2, MLLT1, METRN, SCAF1, PIM3, DCAF15, NCOR2, TMEM255B, ATP13A1, PRR14, PDGFRB, DDX54, ABHD17A, MTG2, PITPNM1, CEP131, RTEL1, CYBA, TMEM250, SLC46A2, TMEM259, RP11-669M2.2, GAS2L1, ZNF865, CITED4,
BCL6B, RGS19, BCL3, EXOC3L2, AVPR2, TLNRD1, ZNF503, RP1-85D24.3, ABHD8, TRIR, SOX1, TLE5, RP11-1212A22.1, USF2, QTRT1, ARHGAP4, ULK1, SF3A2, ZNF467, FOXS1, SHANK3, CARD9, NPEPL1, CBX8, ABCD1,
E4F1, TMEM204, CH507-42P11.8, PLEKHM2, NOC4L, MAP2K7, ARHGDIA, RP11-927P21.4, FMNL1, ZNF579, TRMT1, NDOR1, TNFSF12, ZFPM1, TLE2, ABHD16B, PDXP, GDPD5, DGKZ, REXO1, EDF1, CACTIN, ZBTB7A, CIMAP1B, THY1,
HSPA12B, MAP3K11, ZNF219, CYGB, PKN1, LRP3, SIX2, MGAT1, CDIPT, LONP1, CHERP, PRPF6, MCOLN1, TICAM1, SH2B2, HIGD1B, CD93, NELFB, MYBBP1A, ASPHD1, EML3, GJD3, IRAK1, DOCK6, HOMER3,
HCFC1, INAFM1, POLRMT, SRM, TBL3, DOT1L, ANO8, TRIM47, CDC42EP1, DHX30, INPP5E, TYK2, SPATA2L, ARRB2, PIAS4, GRIN2D, CFD, TAFA5, AMDHD2, NCLN, PTBP1, FCHO1, TMEM163, CRIP2, CIC,
SLC16A14, RNF126, BICRA, ZMYND19, BTBD2, RIN3, PLA2G2A, RBM42, MTA1, CSK, LMO1, NOTCH3, CYCSP6, CDC34, KCTD17, PALD1, L1CAM, FLOT1, TAOK2, INTS1, GHDC, BRAT1, RABL6, HRAS, RABEP2,
MAP3K6, UCKL1, DHX34, SLX1A, FAM43B, CDC25B, BOP1, SEMA5B, TIE1, PWWP2B, ELL, MBD3, SGTA, VWA1, RP11-229P13.27, HAUS7, DYSF, UCN, ROBO4, CHST15, FBXL14, RASD1, CDKN2A, RP11-342M3.2, ZDHHC8,
CHRNA9, TRMT61A, GAA, EIF3G, FBRS, NPDC1, AK8, PMPCA, DHX37, CEBPD, KCNAB2, NEURL1B, ERF, RGS11, IFFO1, ZBTB7B, CBX2, FAM78B, CLASRP, HPCAL1, SLCO2A1, ZNF653, FLYWCH2, TMEM273, CPLX1,
SPI1, MED25, RNPEPL1, SYNPO, MIIP, SPHK1, EHMT2, KAT2A, RRP1, PPP2R3B, LRRC26, DLL1, SIX5, USHBP1, CLEC14A, GRAMD1A, FKBP8, MIDN, RAMP2, PPP1R12C, AC104057.1, RAB11B, FAM174C, TNRC18, TEAD4
